Organism: Homo sapiens
Source: MSigDB 2026.2.Hs, GO biological process

Members (15):
- PSMA1 (proteasome 20S subunit alpha 1)
- PSMA2 (proteasome 20S subunit alpha 2)
- PSMA3 (proteasome 20S subunit alpha 3)
- PSMA4 (proteasome 20S subunit alpha 4)
- PSMA5 (proteasome 20S subunit alpha 5)
- PSMA6 (proteasome 20S subunit alpha 6)
- PSMA7 (proteasome 20S subunit alpha 7)
- PSMB1 (proteasome 20S subunit beta 1)
- PSMB10 (proteasome 20S subunit beta 10)
- PSMB11 (proteasome subunit beta 11)
- PSMB2 (proteasome 20S subunit beta 2)
- PSMB3 (proteasome 20S subunit beta 3)
- PSMB4 (proteasome 20S subunit beta 4)
- PSMB8 (proteasome 20S subunit beta 8)
- PSMB9 (proteasome 20S subunit beta 9)

Gene set: GOBP_CD8_POSITIVE_ALPHA_BETA_T_CELL_HOMEOSTASIS
CD8-positive, alpha-beta T cell homeostasis
Exact source: GO:0160165
